# mesoderm migration involved in gastrulation

Organism: Danio rerio
Source: Gene Ontology annotations
Aspect: biological process
Evidence codes: IMP mutant phenotype

The migration of mesodermal cells during gastrulation to help establish the multilayered body plan of the organism.

Genes annotated directly (3):
- apela (apelin receptor early endogenous ligand): acts upstream of or within, IMP PMID:29117894 | involved in, IMP PMID:29117894
- efna5b (ephrin A5b): acts upstream of or within, IMP PMID:10381569
- epha3 (eph receptor A3): acts upstream of or within, IMP PMID:10381569

Identifier: GO:0007509
Parent terms: is a mesodermal cell migration; is a cell migration involved in gastrulation; is a tissue migration; part of mesoderm formation
